# Ecd (ecdysoneless cell cycle regulator)

Organism: Mus musculus
Source: RegNetwork

Targets (1):
- Supv3l1 (suppressor of var1, 3-like 1 (S. cerevisiae))
